# SGK3 (serum/glucocorticoid regulated kinase family member 3)

Organism: Homo sapiens
Source: KEA3, HIPPIE library
Content: binding partners from HIPPIE

Interacting proteins (21):
ESR1, CD79B, NHERF2, ICAM1, PDK1, EEF1A1, HSP90AA1, APP, NEDD4L, PALS1, APLP1, GSK3B, DOP1B, ERMN, ITCH, HSP90AB1, ZNF621, TCF21, GSK3A, PDPK1, ELP1
